Organism: Xenopus tropicalis
Source: Gene Ontology annotations
Aspect: molecular function
Evidence codes: IEA electronic annotation

Genes annotated directly (1):
- slc2a8 (solute carrier family 2 member 8): enables, IEA

GO term: dehydroascorbic acid transmembrane transporter activity
Enables the transfer of dehydroascorbate, 5-(1,2-dihydroxyethyl)furan-2,3,4(5H)-trione, from one side of a membrane to the other.
Identifier: GO:0033300
Synonyms: dehydroascorbate transporter activity
Parent terms: is a vitamin transmembrane transporter activity
